# Colon SW-620 BTO:0000675 P001905

Organism: Homo sapiens
Source: Enrichr library ProteomicsDB 2020
Set type: proteins with high abundance in a cell line or tissue by mass spectrometry
Resource: https://www.proteomicsdb.org/

Genes (336):
TARS1, CDC42, THAP2, RAP2C, TMED9, ETFB, MACROD1, RANGRF, XPA, SHMT2, ARPC4, NSFL1C, MARCHF5, COPS8, METTL9, C1QBP, SLC37A4, MTCH2, SFN, POLI, BUB3, UBE2K, ADI1, PAFAH1B3, MRGBP,
CHD9, MSH5, HGFAC, HPDL, QDPR, ECHS1, REPIN1, EIF4H, MAN2A1, CST7, MYG1, PSPC1, KIF4A, ITPA, PLXNA3, NIPSNAP2, DHODH, TPI1, SARNP, LIN7C, TTC21B, CASZ1, PXMP4, CBFB, RPRD1B,
REST, PGRMC1, PDE12, NADSYN1, CBX3, ENDOG, TPRG1L, GGH, CPAP, SLC25A13, OIP5, RANBP1, GSTP1, CASP2, DCAKD, NDUFS3, PRDX4, TMX1, PHB1, HSD17B10, MRPL44, NCOA4, AIFM1, PRDX3, MAVS,
YWHAB, SLC7A5, YWHAQ, STARD13, GOT2, SLC25A6, THEM6, AFAP1L2, SCO1, SAPCD2, ESCO2, VDAC2, GINS2, NACA, TIMM23, STMN3, RAB7A, NME6, UBE2M, PPP1CA, NUDT4, SPRYD7, CCDC88A, GRPEL2, TRAP1,
EIF4B, ARHGDIA, SLC25A5, CS, PROX1, AGMAT, RAB39A, MGAT5, CMTM7, GLB1L2, CHD6, HMGB3, ARMC10, DIABLO, MYL6B, SRPRB, PCNA, DDX19B, CTNNB1, SORD, LYST, ZC3HAV1L, NAE1, LRRC20, OLA1,
TNRC6C, MCM7, TM7SF3, TTC17, CSPP1, HNRNPK, ADAT1, RAB6A, CDK6, TMT1B, EVPL, PIH1D1, COMMD7, SAR1A, COX11, SLC25A11, TRMT2B, RAB10, PPA1, ATPAF2, MAPRE1, HSPA12A, BCOR, CBFA2T2, PFAS,
DGKE, EDC4, BARD1, LAD1, THUMPD2, TMEM33, UBA2, TMPO, TNRC18, ACTBL2, DPYSL2, COMMD9, AGAP2, ATAD3A, GTF2IRD1, UFC1, CCT6B, RPP25, KRT79, ASPDH, POP1, ZNF292, API5, ABCA13, ZBTB2,
LRPPRC, NT5C, ABCB1, BAHD1, EEPD1, ITGB8, ECI1, NDUFAF5, PDIA4, NABP2, METTL1, CGGBP1, GINS1, DTYMK, LDHB, TSN, CACYBP, ARF5, FYCO1, PLTP, TP53, HMGB2, TPD52L2, PRDX2, ALDH18A1,
CAPZA2, ACAT1, HIGD1A, STRA6, SIK2, SERBP1, PARK7, PSPH, SREBF2, WFS1, DROSHA, FBXO11, HSPD1, TNS3, ALKBH7, LATS1, HDAC4, FKBP11, NARF, NUDT21, HPRT1, PTBP1, ISOC2, KPNA2, CHDH,
RAN, MDH2, CDK1, VSNL1, CCNL1, SYNGR2, YRDC, TPCN1, PRTFDC1, RAB5C, B3GAT3, TIMM50, MAD2L1, SET, B4GALT7, CLPX, IRS2, SFXN3, FCER1G, PHF21A, SHB, LASP1, ACADVL, SIGMAR1, GSTK1,
PCBP1, TUBA4A, GDAP1, NFU1, EVI5, PLXNA2, CARD9, SPR, PCBP2, NAP1L4, VDAC1, AHCY, AURKA, FAAP100, KDELR3, YWHAE, SNX14, GNAI1, C8orf82, SPCS2, ALDH2, USP40, CGREF1, RNF40, NDEL1,
AK2, CHN1, NONO, RPSA, KDM6A, ORC6, UBE2T, UBE2S, EI24, KDM5A, CAB39L, MSRB3, SLC1A5, DERL2, SENP6, PNPT1, SLC25A3, MIS12, MOB1A, YWHAH, OAT, HIKESHI, RGL2, NUP155, YWHAG,
AHDC1, TRERF1, FAM3A, CLIC1, PTMA, POR, KHSRP, TPPP3, LARP6, GTF2I, TIMM22, GLA, EPC1, CD320, NEFM, DCXR, MCCC2, EMC9, PSMF1, RAB14, TCHH, SF1, GLRX3, MPDU1, SYT1,
FUBP1, RAB11B, MANSC1, PKMYT1, SF3B3, LMTK2, MT-CO2, PHF12, LSM5, ARHGAP39, TBX3
